# NCI-H2369

Organism: Homo sapiens
Source: Harmonizome dataset Klijn et al., Nat. Biotechnol., 2015 Cell Line Gene Expression Profiles
Set type: cell line
Association: gene-cell line associations by differential expression of gene across cell lines
Measurement: gene expression by RNA-seq

cell line derived from lung (Klijn et al., Nat. Biotechnol., 2015)

High expression (654):
SLC12A8, CCDC92, ZNF578, ZNF664-FAM101A, ZNF432, AP3S1, URGCP, URGCP-MRPS24, DRAM1, SLC2A6, MRPS24, TYMP, FADS3, RRAS2, RBAKDN, SLC8B1, ZSCAN31, B4GALT2, TMEM50A, DTWD1, YIPF5, STPG1, AGTRAP, SCO2, SOD2,
SLC22A1, KIRREL3, FGF2, TFE3, PRDM4, H6PD, AKR1B1, JOSD2, PTPRJ, NUDT6, RRAS, BDNF, P2RX6, HLA-J, CIMAP1B, BDNF-AS, USP6, TMSB10, PPP1R3F, VAMP3, PGLS, RNF10, ADAMTS6, RCN3, SYT15,
STX2, CFB, VPS29, ZNF358, EVA1B, IQSEC2, HYI, TMEM263, CDH4, WNK4, RAET1G, WFDC21P, RAET1E-AS1, DNAJC25, IFI27L2, MATN2, ZDHHC2, CABP7, RHBDF2, LDLRAD2, POMT1, PGBD3, UBE3B, ZSWIM4, ECPAS,
ZNF841, LOC100506990, GLT8D2, AOX1, RAB42, LINC00667, OSBPL3, PLPP3, C1S, SLC25A37, BLVRA, C3, PVT1, DRAP1, RAB35, CSGALNACT1, RGMB, ICAM1, CNOT12, TAPBP, MYBL1, ABI3BP, CUTA, DNHD1, ELOVL1,
XKR8, SECTM1, ADHFE1, RBM7, BAD, IQCK, USB1, ERMAP, BTN3A3, TRIM8, NKX3-1, IGFBP4, MYADM, NPC1, PGRMC2, LOC100506870, FER1L5, LIMA1, SLC13A3, SZT2, HSPB6, DNAI4, ARL6IP4, HCFC1R1, BTN3A2,
TMEM138, LGALS1, CCDC80, REXO2, GPER1, RNF24, GAS2L1, OBSCN, GNA12, KCTD10, DHX58, CCDC85B, APRG1, CNTNAP1, ADARB1, PNPLA6, IER5, SYNGR3, CLIP3, CAP2, CHLSN, MAMSTR, PINK1, TBC1D22B, UBXN6,
FADS2, TMEM35B, C4B, RTEL1-TNFRSF6B, ZNF699, ANTXR1, TLE4, LUZP1, C4A, C4B_2, GPRC5B, TMEM217, LRP11, DPH6-DT, TNS3, WASHC4, TNFRSF6B, SMC1B, ZNF83, TCTN2, FTX, DCBLD1, TPCN1, WAC-AS1, KNDC1,
PLBD2, GPR176, ZDHHC4, PLEKHM2, LEMD2, TICAM2, FAM167A, ST3GAL3, CORO1C, MBOAT7, EID3, ATG12, DNAH10, TBC1D2, OPTN, ATL3, TSPAN18, MIR3936HG, RGMB-AS1, ZNF140, ANKLE2, UBE2J2, PRAF2, MPZL1, SLC30A1,
MTRFR, WASF2, WTAP, PSMD9, ABCA1, TMEM222, PLEKHA2, CLIC4, POLR2J4, RAB31, SLC22A4, GLTP, TNIP1, NEK7, SLC39A13, NECAP2, MGC72080, RSPH9, ZBTB7A, AAMDC, ASB1, CKAP4, TNXB, FKBP8, SORBS3,
EFEMP2, MED10, HSPG2, VPS39, ENO1, B3GNT9, SLC39A10, PTP4A2, BTN3A1, TNFRSF1A, TUBB6, TWSG1, G6PC3, AP3S2, CHST7, WHR1, KIAA1614, MOK, GBP3, PPARD, LOC100505942, HLA-H, SAR1A, GIT2, TBC1D25,
PAPSS2, HLA-F, RARS2, FSTL1, ZNF426, AURKC, CDC42, ECHDC2, ZNF268, KASH5, CYB561A3, ARPIN-AP3S2, KPNA6, ZNF329, NMRK1, CAMKK2, TPRA1, PTPRF, ABL1, TEF, HLA-C, CREB3L1, PPP4R1L, MRPL33, MEIOB,
CEBPD, BABAM2, TMBIM4, OXTR, KIF13A, LRFN3, METRNL, SH2D4A, ZMAT5, GAS6, JUND, HERC4, DNAJC27-AS1, OASL, ZNF319, CDC42EP2, RIN1, HLA-A, GTF2H5, STAG3, TSSC4, BCO2, AHRR, NDST2, ZNF702P,
CSRP1, GPR108, FHIP2B, EMP3, ALKBH7, ULK1, SLC2A4RG, TCTN1, CALHM2, SELENON, SLC41A2, PLK2, STAT5A, TRIM22, BST1, SNHG5, SPACA6, CD99, SPACA9, ATP6AP1L, COLGALT1, KIFC3, KLHDC1, PHPT1, SYNPO,
HIBADH, ATG16L2, KDELR2, SFSWAP, STAT3, NINJ1, ANPEP, GADD45A, PSMA1, ZFR2, SNAPC2, SLC6A9, DNAJC25-GNG10, CERCAM, ANKDD1A, ZNF114, SGTB, BMP1, ACO1, AHNAK, GOPC, MYL12A, ALDH3B1, MAP1S, ASAP3,
NLRC5, PPDPF, LOC654342, THBS2, NRBP2, FAM167B, ARL4A, ARPC3, BIRC2, LAMC1, RBMS1, ERCC6, ARAF, PRXL2C, RAB11FIP5, RAC1, TMEM240, ZC3H12A, FEM1C, DDX60, FKBP9, TXNRD1, PLCD1, KANSL1-AS1, HERPUD2,
WDR13, MSRB2, GPR156, SLC16A3, TMED7-TICAM2, SHFL, MVK, CC2D1B, RWDD1, SLC15A4, SPTAN1, RAPH1, WASHC3, GFPT2, HDAC6, TGFBR1, ECI2, C1R, MARCHF2, CD14, RBAK-RBAKDN, CRIPAK, HPS6, FAM171A1, SH3BGRL3,
TRIP10, EOLA2-DT, GNG12, LOX, TMEM187, ZC3HAV1, DSE, SLC22A5, CUL7, UBE2D4, EP400, EPB41L2, DENND5B, RCN1, SNPH, KRT10, MMP19, MICA, ENDOV, THAP8, MOB3C, TCHP, NFYB, LRRC37A3, MARCHF3,
DAB2, TCEA3, ARHGEF10, TSPO, RALBP1, ZBTB47, NGEF, MIR1204, DNAJB4, ATG5, NMT2, TNNT1, C2, BMAL1, NFKBIE, CYB5R2, PLIN3, CLMP, HLA-B, DCAKD, LRRC42, ASPHD1, SURF4, CYP1B1, PCYOX1L,
SPARC, LRP1, XYLT2, FBXO2, ROBO3, MMAB, UBR4, PHETA2, GUSBP1, PAQR5, TENT5B, MTFR1L, ITGA5, ID3, SMAD3, PROCR, TRAPPC5, CUL9, ZFAND2A, PPIF, PATL2, PXDC1, PSMG3-AS1, MXRA7, PLEKHN1,
VAPA, ADPRHL1, TRAM2, TMEM200B, APOL3, SPPL3, CCDC146, CPTP, AP1M1, SSNA1, MGARP, IL15, PCOLCE-AS1, NBPF3, SH3KBP1, KLHDC8B, PITPNM2, FOSL2, UGCG, ADH5, PCOLCE, DCAF6, KDM4A, SERAC1, TRAFD1,
DLGAP1-AS1, CDK16, ARHGAP17, CTSB, GOLT1B, PML, MAGED1, MSMO1, FADS1, MYLK-AS1, TEX56P, DNAH5, ATG10, PKN1, TMEM132A, PDGFC, PDLIM1, TRAM2-AS1, RFTN1, RNF216P1, MIMS1, TRIM21, CDC42EP4, IRAK2, AMZ2,
PAPPA, NDUFB7, CTIF, BAX, EZH1, TSPAN5, KIRREL2, EPN1, ARL3, PIP5KL1, ILK, WSB2, MICALL2, KLHL17, PMM1, MELTF, SELENOM, C12orf75, SNORD18C, LOXL2, RTN4, OGFOD2, MAPKAP1, ZNF350, TUBA1A,
SYNE1, BSDC1, TICAM1, FLACC1, PPP4R4, SLC15A3, CASP4, ST6GALNAC6, AZIN2, IFIT3, RAB12, FTL, IGFBP7, SHISA4, CYB5R3, TMEM184B, C11orf68, CYTOR, TRANK1, TMEM219, RUSC2, TMEM242, MORN1, MAP3K3, SNX33,
MYLK, ACOT9, STARD3NL, ZNF625-ZNF20, PSMB2, CAMK2B, CCM2, SPRYD3, ZNF628, FLJ42351, EVI5L, CCDC24, PTPRN, NACC1, SH3GLB1, CRADD, COA1, CAVIN1, QSOX1, ERI3, EIF2AK4, SAMD4A, ARL1, PIGZ, ZSCAN30,
FAM228B, STX10, EXTL3, TGFB1I1, NAV1, RETREG3, ZBTB22, SNAPC1, PDCD5, FAM120C, COL6A2, GRIN2D, HLA-F-AS1, UAP1, PDE4DIP, RTL8C, REX1BD, FAAP20, TMEM203, RITA1, SZRD1, TSKU, SPACDR, LRRN4CL, MAP7D1,
FBXO44, F8, NACAD, RELA, VAMP5, PDE4B, SSR4P1, SIK2, COPB1, YES1, FAM114A1, FBXO4, RBM44, NTAN1, ZDHHC1, ZFPL1, MN1, SYDE1, RFX2, MAPK3, B3GALT4, SLC44A2, WNT5B, HLA-G, MROH7-TTC4,
ODAD3, GNPTAB, COL5A2, KDELR1

Low expression (908):
DEPDC5, PRR14L, SIPA1L3, UQCRC2, SNORD42B, EIF3CL, TRMT13, PCOTH, TTC5, FRRS1, NR6A1, ZNF852, STK11, ARR3, H2BC20P, GFM1, OSGEP, RNY5, ATF7IP, RPAIN, SPAG5-AS1, ZNF576, EIF3K, NUP35, SHBG,
PPP5C, SUZ12, TAF15, GLOD4, POGLUT1, PROX2, CYB561D1, WARS2, GOSR1, ZNF324B, SLC16A6, DNAJB11, TLL2, RAD51D, TLCD4-RWDD3, GUF1, BORCS5, SLC44A4, NDUFS1, ADCY4, SPAG17, BLTP2, NFXL1, VMA12, H2AC7,
ACTR3B, PRPF38B, GRIN3B, KIAA1958, TET3, TTF2, RNU2-2, DHX36, RNU2-1, H1-4, LINC01003, EAF2, HIBCH, LOC400099, NCOA1, FBXO31, AMPD1, FAM117B, ZNF691, TOP1, PRDM12, DHX34, SUPT5H, DBIL5P, NCBP3,
ARSG, AHCYL2, POLR2H, TOMM40, LIG1, XRCC1, ERAL1, MIR4723, TBCCD1, TRIM33, RFC3, SUZ12P1, ZNF207, UBA5, TOP3A, SRBD1, GEMIN7, MRPS25, CMTM8, RNPC3, MSH3, RPE, MAP1LC3B, KIAA0753, RCBTB1,
TMEM88, ING1, SOCS4, PARL, FGF11, ZNRD2-DT, PAF1, NFX1, OPA1, RRN3, RNF138P1, NOSTRIN, SPICE1, SACM1L, ZNF786, N4BP2, PREPL, COL2A1, SULT1A3, PHF12, NF2, UBQLN4, EZH2, AGL, NHLRC2,
TBX10, NFKBIB, ATL2, SNORA71A, SCARNA13, ZNF324, ALOX12B, TMEM253, SLC25A11, DNASE1L2, ATAD5, PRMT5-AS1, SASS6, NEK4, LOC100630918, NOXO1, LOC344967, ATP5MC3, SHQ1, STRIP1, KLHL10, EXOSC3, H4C3, UMPS, VASH2,
H4C5, GNAT2, PPP4R3B, NUP107, H2BC21, PIK3R3, RALGAPA2, BCAS2, WDR77, RYBP, IGDCC4, SLC3A1, POU2F1, PSPC1, TEFM, FAM186B, CHRD, GDAP2, RAB2B, FCER1G, MDP1, DCAF1, DLEU1, KCNIP4, FZD3,
MSMP, LOC440600, SPRY1, TRIM28, HELLS, CFAP61, ATPAF2, NUFIP2, ZNF747, KANSL1L, MGAT4A, LIG4, TOP1P1, LRIG2, DNASE1, HOMER1, H2BC18, LARS2, PPP1R3E, DCAF16, TNFRSF18, LOC100131691, RBM12B-AS1, RBM15, SMU1,
NLE1, MRPS12, LDLRAD1, SNORD17, CPOX, UTP6, PHOSPHO2, ITFG2, NCAPH, SARS2, SMARCC1, SLC23A1, CDC14A, SCAPER, MIS12, NECAP1, SLX1A-SULT1A3, CLK1, AMY2B, GPD1L, DNAAF1, FANCG, MBNL3, ZMYND15, TRIM54,
C19orf47, AGPS, MT-TD, DNAJC3-DT, DNAJA1, ZNF830, KCNJ13, PBRM1, TASP1, THAP6, POLR3K, PPARGC1B, MSH2, EXOSC5, WDR3, ZNF398, PANK1, PRPSAP2, APOC1, DRC8, NUP58, ZBED8, PDF, PPP2R3C, SAE1,
ETFA, ZMYM2, PRMT5, USP37, KMT2C, RPA1, HSPD1, ATP5PB, PLEKHH2, UCHL3, AKAP10, DHX33, RHBDL3, MRPL57, BSX, STON2, ELP6, HACL1, PNPT1, GSK3A, EMID1, POLR1B, SERHL2, C17orf75, BOLA2B,
CTCF, BCS1L, EEF2K, GTF3C3, CEPT1, SLC35A3, STAB1, MYBPC3, DBT, MTF2, SLC25A20, LINC00987, FBXO46, GLCCI1, RPL29, PAFAH1B3, ARIH2OS, CFAP44, EMC3-AS1, IL17RB, LRRC37A4P, HNRNPL, LRRC8B, AGO2, TOPBP1,
TOMM5, SUPT6H, TMEM186, ZFHX2, RPAP2, EXOSC7, ABCD3, FERRY3, GNG13, TSGA10, LINC00235, HSPA12B, EXOC6, SELENOI, TOX4, SDF2, SNORD84, ZNF180, LCK, SMIM22, RNF168, PDK3, ABCG5, TRAPPC6B, CDC25A,
CHD8, CCDC51, PKP4, EIF2B5, H3C4, ST7L, ZCCHC14, TAF5, H4C8, RAD51AP1, LSM7, ZNF227, STRN4, COG6, SPRYD4, CCDC121, ZXDC, SNORD37, CCNT2, PPP4R2, CDK1, NIF3L1, TTC32, PPM1F, ZNF620,
LOC171391, TIMM50, ARHGAP19-SLIT1, MIR621, NAA16, GPR162, TIMM8A, R3HDM4, DHRS13, CDK8, FKBP4, CCAR1, IRAG1, PDE12, TMEM170A, DSCC1, HCN3, DOT1L, HYCC2, NCAPD3, ARHGEF39, PRR19, STRN, ARHGAP19, PEX12,
COQ7, CHRNA5, NLK, PUM2, ADAT3, ADM5, CARMIL3, GRHL1, TIMCC, PIGL, RUNDC3A, ITGAL, CHCHD10, KIF24, PLEKHA8P1, CEP83-DT, SMCR8, PSMD13, GTSE1-DT, ZSCAN22, LYSET, XPO4, ZNF2, GTF2A1, LOC100128164,
DLL4, RCBTB2, PIGO, RPS26, UHRF2, CIAO1, PDSS1, TMPRSS9, NKD1, POLA1, CERS6, LTB4R2, ABHD10, C1QBP, GPHN, ECE2, STARD7, CUL1, RTKN2, NOP14, SPATA13, RSBN1, NOL10, VPS53, KREMEN2,
FOXRED1, MYO7A, ZNF34, SLX1A, ORC6, FAM162A, DMAC2L, KDM4C, LRRC58, PNP, MYB, PPM1L, DYRK1A, ATXN7L2, RAB3IP, CHRNA3, PPM1D, POLQ, CCDC171, TUBGCP3, BMF, LSM11, DNAH2, ALG11, FBXL19-AS1,
XRCC2, NUP88, LOC100287042, TIGD3, CCT7, LIN54, FRAT2, SORBS1, LOC100506634, APEX1, CDC45, DCAF12, SYNJ1, LRPPRC, ZNF282, CLCC1, MIR943, LIAS, TMEM38B, ZNF326, DHX15, SUPT16H, ITPKB, CCT2, CCDC183-AS1,
PPP3R1, GAN, POLDIP2, FANCL, WDPCP, PKNOX1, SMPDL3B, LSG1, IPO4, TMT1B, DCP1A, MTX2, COA5, LTB4R, RHOV, ADGRF3, ATAD2B, GUSBP15, FLJ41757, RBM39, RRP1B, CRACD, CCT8, RABEP1, CAMKMT,
DNA2, DNAJB7, MRPL30, PLEKHJ1, PAPOLG, KIF13B, RAB15, TSSK2, FOSB, PSMD8, HOXA-AS3, ZNF252P-AS1, LIG3, ERI2, KIAA0040, SMYD4, ABHD14A, MELK, LOC338667, GTF2E1, ZNG1A, RCOR2, ZBTB5, ZNF33B, COPS3,
CLTA, MCM3AP-AS1, SNORA71C, PITPNC1, PASK, STPG3, ERN2, TMEM80, ULK4, BARD1, MRPL48, SPTLC2, FAIM, CNOT1, SCO1, SENP3, ZNF821, NAPA-AS1, TMEM33, GMCL1, HAUS6, EXO1, NUFIP1, SLC25A15, H3-3A,
MALINC1, PARP2, TMEM145, OCIAD1, CD4, ZNF235, FAF1, RGS16, ABCF2, EFNA3, IQCB1, CIDEB, COMMD2, SIKE1, VRK1, PLPP6, ELMO3, MTFP1, ZNF383, ADCY10P1, ZBED3, CLN6, ZFP62, FAM161A, GAB1,
U2AF1, CFL1P1, SLC30A3, VWA8, SAP18, ANP32A, ABCB8, IGFALS, SDHAF1, BRCC3, SNORD23, AGTPBP1, RAB7A, HNRNPUL1, RPAP3, C17orf100, NRXN2, KPTN, ASH1L-AS1, SNORD4A, ANK3, TRIR, WASHC5, DNAJA3, RPS16,
PIBF1, VTI1A, BORA, SPAST, KLHL8, BOC, PURA, TSEN2, ZNF780A, KIF15, USP39, STOML2, METTL3, FOXO1, RBM26, FANCM, GNL2, HSP90AA4P, HMGB1, INTS6, MIR877, RBM23, ZBTB32, AFG2A, KLHL18,
CDON, KBTBD7, MAN1A2, NGDN, MSH4, DDI2, JMY, PAK6, TREX2, CDK5R1, MGME1, FGF7P3, PHOSPHO2-KLHL23, MIPEP, SPNS2, MIR1227, CKMT2, MSH6, RNU7-1, RABGGTA, TBX21, RAB3A, ITGB1BP2, LNPK, TMED8,
GMDS, NFATC2IP, SNAPC3, RGP1, CRLF3, HSDL2-AS1, TAOK1, AP1AR, EIF4A2, LPAR6, LOC100129216, MED28, NUCLEOLIN, GDAP1, GTF2H2C, MIR632, LOC100506071, SNORD98, ETFDH, SLC39A9, GBA2, RMI2, TXNL4B, NUDT17, TIGD1,
ZWINT, KBTBD6, TMPO, SPAG5, CDK5, SPTBN2, ACTR8, SDF2L1, POLR2A, HSPH1, PTCD3, KRABD5, LOC100506257, NVL, FOXN3, LOC284023, INTS7, TMEM97, WDR82, AKAP5, TRIM45, ESRRA, PRDM10-DT, STPG3-AS1, DONSON,
MAPRE1, HIPK1, TET1, CLASP2, C19orf25, UGGT2, HNRNPD, TRAIP, FGD3, ZNF280C, SGO1, OXA1L, AAMP, TYW3, EARS2, DNMT3B, MIX23, NEK8, GLIDR, PIGH, SLBP, RBBP8, ZC3H15, SKIC8, RCL1,
BRMS1L, ZNF212, LOC730081, ATXN7, C3orf38, TMEM151B, HACD2, PRICKLE4, GON7, SAXO6, ZNF230, RAPGEF5, AHSA1, MEX3A, MED29, ADAT1, LUC7L, PKLR, RPS15AP10, CSNK2A3, PATZ1, DHX30, MRPL3, FBL, MANF,
CCDC97, PROSER1, CCDC138, ARRB2, TOMM70, RFT1, CCNE2, ZNF77, MRAP, DIS3, ZNF589, ANKFY1, GPM6B, ST7-OT3, CHN2, ZMYM5, LINC01521, CELF3, ITPKC, CD101, INO80D, H2BC13, NEU3, TLE3, IRGQ,
NYNRIN, SLC27A4, WDR88, PDP2, CAPN11, KLHL23, ECH1, CGN, DRC3, HILPDA, NR1I3, MIR641, MYCL, RPL21, AURKB, MTHFD1, NDUFA10, KIF4B, GART, MLLT3, UBR7, PAN3, TSN, BTBD8, ZBTB26,
HNRNPA1L2, SYMPK, ANO1, MYBL2, PFKFB2, SCUBE3, DICER1, CYP27B1, FIRRM, CA5BP1, RRP1, CORO1A, UBE2M, H2BC17, DHPS, ANKRD13B, MIR4271, TEX30, STRN3, GOSR2, ATRIP, ANKS1B, DGKH, C1orf162, SNORA26,
WDR12, ZNF552, ALG10, POLR1HASP, SLC5A3, KHDC4, SHF, NUDT13, HINT2, ZCCHC4, CENPK, SLC25A5, TXNDC16, VPS36, UBAP2, KMT5B, LOC554249, DDX18, KAZALD1, ZNF574, CTSV, TLCD4, INAVA, DKC1, MARCKSL1,
MYPOP, H2BC7, MAGEF1, SDHAP1, LOC100129917, ZBTB37, RUVBL1, PDE7A, ATP5F1B, KAT6B, RNF123, ZZEF1, OXNAD1, CNST, LOC100506248, CHUK, H2BC15, TSPAN7, SAR1B, LOC728024, CALM3, ANP32AP1, SLC25A19, GPSM2, ZNF45,
ZCCHC7, ZBED3-AS1, TSLIG3C, AHCYL1, ZNF445, CIPC, GCDH, ATP11A, LRRC46, HELZ, FAM222B, SLC15A2, IL17D, LOC100506596, ZNF446, BCL2L2-PABPN1, CXADR, RBM20, TIPIN, PDPK1, GLMN, TUFM, C2orf42, MCF2L, CPSF6,
MCCC1, ACTR2, STOX1, TTC21B, DQX1, CFAP418, MARS2, SNORD12B
